# cyclic-nucleotide phosphodiesterase activity

Organism: Xenopus tropicalis
Source: Gene Ontology annotations
Aspect: molecular function
Evidence codes: IBA biological aspect of ancestor; IEA electronic annotation

Catalysis of the reaction: a nucleoside cyclic phosphate + H2O = a nucleoside phosphate.

Genes annotated directly (2):
- mpped1 (metallophosphoesterase domain containing 1): enables, IBA
- mpped2 (metallophosphoesterase domain containing 2): enables, IBA

Genes annotated directly: enables, IEA (5):
pde10a, pde3a, pde3b, pde7a, pde7b

Further genes annotated to more specific terms (23):
pde6b pde4d pde5a pde11a pde9a pde1c pde4c pde4b cnp pde1a adprm pde6a pde2a pde9al adprm.2 LOC100498474 pde6g pde4a pde8b pde1b pde6h pde6c pde8a

Identifier: GO:0004112
Parent terms: is a phosphoric diester hydrolase activity
Child terms with annotated genes: 2',3'-cyclic-nucleotide 3'-phosphodiesterase activity (1); 3',5'-cyclic-nucleotide phosphodiesterase activity (25); 2',3'-cyclic-nucleotide 2'-phosphodiesterase activity (2)
